Organism: Saccharomyces cerevisiae S288C
Source: Saccharomyces Genome Database phenotype annotations

Genes whose perturbation gives this phenotype (5):
- IPT1 (inositolphosphotransferase): null, classical genetics, resistant relative to untreated controls based on the growth ratio PMID:37428107
- FAA4 (long-chain fatty acid-CoA ligase FAA4): null, classical genetics, resistant relative to untreated controls based on the growth ratio PMID:37428107
- PEX11 (Pex11p): null, classical genetics, resistant relative to untreated controls based on the growth ratio PMID:37428107
- ALE1 (lysophospholipid acyltransferase): null, classical genetics, resistant relative to untreated controls based on the growth ratio PMID:37428107
- FAA1 (long-chain fatty acid-CoA ligase FAA1): null, classical genetics, resistant relative to untreated controls based on the growth ratio PMID:37428107

Phenotype: resistance to chemicals: increased (glabridin)
Parent terms: is a resistance to chemicals: increased
